microRNA set: Fam166b
Species: Mus musculus
Database: miEAA, miRTarBase mature

microRNAs (1):
mmu-miR-126a-5p
